microRNA set: GO0048251 elastic fiber assembly
Species: Homo sapiens
Database: miEAA, miRWalk GO mature

microRNAs (8):
- hsa-miR-9-5p
- hsa-miR-26b-5p
- hsa-miR-200c-3p
- hsa-miR-122-5p
- hsa-miR-335-5p
- hsa-miR-320a-3p
- hsa-miR-148b-3p
- hsa-miR-1301-3p
